# ZNF419 (zinc finger protein 419)

Organism: Homo sapiens
Source: ChEA3 tissue library, upper GI
Content: genes co-expressed with the factor in samples of this tissue

Co-expressed genes (300):
RP11-131J4.12, UQCRFS1P2, OR52A1, DDX43P2, RP11-512G4.1, PCMTD1P7, RP11-296E7.1, RPSAP66, FOXB1, PSG11, ETNPPL, KRT18P61, RP11-498M14.1, PTCHD3P2, AC017081.2, RP11-730B22.1, SP9, DHFR2, AP000436.4, E2F6, HNRNPCP8, RAD51AP1P1, RIPPLY2, C16orf82, GAPDHP66,
IL17D, RPS23P7, CICP27, ADAD1, TSHR, NOAZFP, TMPRSS11F, RP11-449H3.3, AC016691.2, CEACAM8, STX19, RP4-612B15.2, NDNF, CACNG3, PCDHGA6, RP11-564D11.3, SSX13P, RPL34P27, RP11-548K12.6, RPL10AP1, ANAPC10P1, RPS7P5, ATP5F1AP10, TRPM8, STYX,
RSPO2, ALG13, FBXO17, DNAAF11, CDNF, H2BC15, KIF17, KIAA1210, RP11-1084A12.1, PDZD7, ACSS3, KIF6, MAGEL2, NAV3, RP11-259P15.1, RPL11P5, PAK1, MIIP, DCAF4L1, ZNF212, STAG3L2, LAG3, ZNRF1, CEP85L, RP11-321N4.5,
ANKRD49, RPS20P14, C16orf54, POLR1F, CDADC1, OR4A14P, OVOS2P, TNFRSF13C, SLC4A1AP, TTL, TRUB2, CCT6B, AC004953.1, PAX5, ZNF14, MEIG1, RP11-123C21.2, GSTO2, TTC16, PRSS37, GEMIN6, CTB-159G17.3, AVPI1, FAM180B, TSPYL3,
RP11-798K23.5, BCAS4, ZNF883, TMCO5A, CYP11A1, NEUROD2, HAMP, MCF2L2, REXO1L1P, RP11-417J1.3, RP11-1109M24.14, C1QL1, FABP5P11, RPL26P34, KIAA0408, RP11-445N18.3, CCDC191, NCBP2AS2, RP11-158N24.1, RP11-546B8.5, ZNF66, RP11-424C20.2, ATP5MC2P3, OR7E5P, DCDC1,
SIX1, RPL18AP2, FAM9A, DNAAF10, CCDC85A, GRIA1, RP11-177C12.4, ZNF774, NACAP7, RPL34P26, CTR9, INGX, TRMT9B, CLN5, MT-ND3, XKR9, RBM22P2, MNS1, CCDC30, UPF2, MYO6, KARS1P1, COMMD9, TMEM52, TMEM68,
RBPJ, PLEKHD1, RSPH14, CCDC148, TNFRSF9, SELENOK, CTD-3214H19.12, SENP7, MAGEB3, XX-CR54.1, NHSL1, OR11A1, AC092798.2, LDHBP2, ADAMTSL3, LRRC37A, KRTAP4-16, LLNLF-187D8.1, SLC25A48, RP11-299J3.6, DYNLT5, ARLN, GTF2H5, TNIP3, PRRG1,
HSPD1P1, HSP90AA5P, BMERB1, PPP4R1L, TMTC3, ARMCX1, RP13-93L13.2, ORC4, SLC6A19, ESF1, OR4F13P, CCDC110, INTU, RP5-1000K24.2, CCDC144A, KIAA2012, BTBD7P1, TLCD2, CTC-484M2.1, MAP2K6, TMEM179B, CTD-3092A11.3, METRN, FHAD1, RP11-386I23.1,
RPL35A, MACC1, ORC2, ERLEC1, SUFU, DDX53, ATP5MF, RPL31P2, PMS2P6, HMGN2P15, H2BC5, SPAG7, ERP27, IGF2BP2, NFKBIB, GPR83, ASTN2, LDHAL6CP, RP3-455H14.1, SMIM11, CCDC59, C19orf12, NAPEPLD, PIAS2, FYN,
DDX55P1, RP11-463J7.3, RP11-483G21.3, SPEF2, OSER1, PCDHB3, AP002962.1, HTN1, VNN1, DNAAF4, DRD1, CTD-2270N23.1, ZNF277, CFAP299, UGT1A1, RP11-583F2.1, PAN3, ART4, RPS29, LRRC34, CCDC39, SERBP1P1, MED12L, ABHD1, RP11-93H10.1,
MALSU1, ATAD3C, SPINK9, SLC38A7, TRAPPC3L, PCDHB7, CERS5, AURKAP1, PCDHB1, TECRL, CFAP251, AL356289.1, LIAT1, PHYKPL, HMGB1P32, MAB21L3, SLC9A5, GLB1L3, TSLIG1, KMO, MBD4, XKR4, SPAG16, ZNF90P3, NSUN6,
SHISA2, RP11-339B9.1, ZNF490, TMC2, SAXO6, KLLN, CCDC146, DDX52, C1orf141, C2CD2L, SCD5, DDHD1, RP1-278E11.3, MED20, FAUP1, DNAI3, CTC-458A3.1, TWIST1, NACAP5, CEP290, PEX7, CSRP2, ZNF414, GABPB2, CCDC181
